Disease: PRIMORDIAL DWARFISM-IMMUNODEFICIENCY-LIPODYSTROPHY SYNDROME
Species: Rattus norvegicus
Database: Rat Genome Database disease ontology annotations
Description: This disease is characterized by pre- and postnatal growth restriction, with extreme microcephaly, short stature, and absence of subcutaneous fat. There is also significant hematologic/immune dysfunction, with hypo- or agammaglobulinemia, as well as lymphopenia, anemia, and thrombocytopenia, and most affected individuals succumb to infection in early childhood.
Identifier: DOID:9004216
Synonyms: PDIL
Parent terms: is a primary immunodeficiency disease; is a lipodystrophy; is a Dwarfism
Evidence codes: ISO sequence orthology

Genes annotated directly (1):
- Prim1 (DNA primase subunit 1): ISO from OMIM; ISO from ClinVar PMID:25741868
